Gene set: pghs2
Species: Homo sapiens
Database: Harmonizome dataset GeneRIF Biological Term Annotations
Set type: biological term
Association: gene-biological term associations from literature-supported statements describing functions of genes
Measurement: association by literature curation

Genes (9):
ATP6AP2, CRH, CRHR1, IL1A, IL1B, IL1RN, JAK2, PTGS2, REN
